# PMC7906903-41366 2020 716 MOESM2 ESM.xlsx-DEG HMGA2-fusion-Gene Symbol HMGA2

Organism: Homo sapiens
Source: Enrichr library Rummagene transcription factors
Set type: gene sets mined from supplementary tables of open-access papers
Resource: https://rummagene.com/

Genes (331):
AADAC, ACKR3, ACO1, ACSS3, ACVR1C, ADAMTS15, ADAMTS2, ADCY7, ADCYAP1, ADD2, ADH1A, ADH1B, ADH1C, ADRA2A, AFAP1L1, AFF2, AFF3, AGAP1, AGT, AIF1, ALDH1L1, AOAH, APOE, ARHGAP30, ARL4C,
ARRB2, ATF5, BCAT1, BDH1, BNIP3, C1QA, C1QB, C1QC, C1QTNF6, C3AR1, C5AR1, CA12, CA3, CACNA1G, CACNA2D1, CADM1, CALCRL, CBLN1, CCDC3, CCDC50, CCL2, CCND1, CCND2, CCNG2, CCR1,
CD14, CD163, CD209, CD248, CD38, CD4, CD53, CD84, CDH20, CDKN1A, CDKN2A, CDKN2C, CH25H, CHCHD10, CHI3L1, CIART, CILP, CISH, CLDN23, CLEC10A, CLIP3, CNRIP1, CNTN4, COL15A1, COL1A1,
COL1A2, COL3A1, COL5A1, COLEC12, COLGALT2, COQ8A, CPA4, CRHBP, CSDC2, CSF1R, CTNNAL1, CXCL16, CXCR4, CYBB, CYP4B1, CYTH4, DAPK2, DBP, DDR1, DECR1, DEPP1, DHFR, DHFR2, DKK2, DNAH6,
DOCK2, DOK2, DRAM2, DUOX1, EGFLAM, EGR2, EGR3, ELN, ENC1, ENPP1, EPB41L4B, EPB42, F13A1, F2RL3, F3, FADS1, FAM20A, FAM89A, FASN, FCER1G, FCGBP, FCGR2A, FCGR2B, FCGR2C, FERMT3,
FGD2, FGF2, FGFRL1, FKBP5, FOLR2, FOLR3, FPR2, FPR3, FSCN1, GABRE, GCAT, GFRA2, GFRA3, GLUL, GLYCTK, GNAI1, GPD1L, GPR88, GPT2, GRIN2B, HAND2, HCK, HEBP2, HLF, HMGB2,
HMOX1, HOXA10, HOXB6, HPGDS, HR, IDH2, IGF1, IGF2BP2, IHO1, IL10, IL10RA, IL1RN, IL20RB, IMPDH1, INHBB, IRF5, ITGAM, ITGB2, JAK2, KBTBD11, KCNB1, KCND2, KIF19, KLHDC7A, LBP,
LCP1, LDLR, LILRA1, LILRA2, LILRA3, LILRA4, LILRA6, LILRB1, LILRB2, LILRB5, LRRC37A, LRRC37A2, LRRC37A3, LRRC37B, LRRN4CL, LYVE1, LYZ, MAOA, MAP3K5, MARCHF1, MDH1, MEST, MET, MILR1, MMP9,
MN1, MOCS1, MPDZ, MPEG1, MRC1, MRC2, MS4A4A, MS4A4E, MS4A6A, MS4A6E, MS4A7, MSC, MSR1, MXI1, MYMX, NABP1, NCALD, NCF2, NCF4, NCKAP1L, NET1, NHERF1, NIPSNAP3A, NIPSNAP3B, NR4A3,
NTNG1, NTRK3, OGFOD3, PAX3, PC, PCBD1, PCCA, PCLO, PDE11A, PDE3A, PDK2, PFKFB3, PHLPP1, PKNOX2, PKP2, PLCB2, PLCL1, PLEK, PLEKHO2, PLOD2, PLXNA1, POU2AF1, PPDPF, PRND, PRRT4,
PSAT1, PTGDS, PTPRC, PTPRD, RAI2, RBKS, RBPMS, RCL1, RGCC, RGL1, RGS2, RGS3, RIMS2, RPS26, RPS26P11, RTN1, RUNX1, SCN1B, SEMA3E, SH3BP1, SH3PXD2A, SIGLEC1, SIGLEC24P, SIGLECL1, SIK1,
SIRAL2, SLA, SLC19A3, SLC27A2, SLC35F1, SLC35G2, SLC37A2, SLC38A3, SLC39A14, SLC6A8, SLC7A8, SLCO2B1, SMAD7, SNN, SPATA18, SPINK5, SPON2, SSC4D, ST14, STAB1, STC1, STK26, STON1, STON1-GTF2A1L, STOX1,
STRADB, SYK, TBX5, TF, TFCP2L1, THEMIS2, THNSL2, THYN1, TLR5, TMTC1, TNFAIP6, TNFAIP8, TSPAN13, TTYH1, TTYH3, TUBB2A, TUBB2B, TXNIP, TYROBP, VEGFA, VGLL3, VMO1, VSIG4, VSTM2L, ZIC4,
ZNF385A, ZNG1A, ZNG1B, ZNG1C, ZNG1E, ZNG1F

Study: PMC7906903
